Organism: Homo sapiens
Source: Human Reference Atlas ASCT+B tables
Organ: lymph vasculature

Gene markers (1):
- FLT4 (fms related receptor tyrosine kinase 4)

Cell type: lymphatic endothelial cell, lymph vasculature
Located in: right lymphatic duct; axillary lymph node #2; internal mammary lymphatics #2; right anterior mediastinal lymph node; right bronchomediastinal lymph trunk; right jugular lymph trunk; right subclavian lymph trunk; transverse cervical lymph node #2; thoracic duct; axillary lymph node; collecting lymph trunk of lymphatics of soft parts covering posterior thoracic wall; medial lymph trunk of principal axillary lymph vessel
